# pancreatic serous cystadenoma

Organism: Homo sapiens
Source: Harmonizome dataset DISEASES Text-mining Gene-Disease Association Evidence Scores
Set type: disease
Association: gene-disease associations from automated text-mining of biomedical literature
Measurement: association by text-mining

Genes (7):
CHGA, SYP, NCAM1, PGR, NRAS, KRAS, HRAS
